Organism: Drosophila melanogaster
Source: Alliance of Genome Resources disease annotations
Evidence codes: IEA electronic annotation

Associated genes (11):
- spok (spookier): implicated via orthology, IEA based on CYP1A1 (Hsa)
- GstT1 (Glutathione S transferase T1): implicated via orthology, IEA based on GSTT1 (Hsa)
- spo (spook): implicated via orthology, IEA based on CYP1A1 (Hsa)
- Cyp303a1 (Cytochrome P450 303a1): implicated via orthology, IEA based on CYP2E1 (Hsa)
- nAChRalpha3 (nicotinic Acetylcholine Receptor alpha3): implicated via orthology, IEA based on CHRNB4 (Hsa)
- nAChRbeta1 (nicotinic Acetylcholine Receptor beta1): implicated via orthology, IEA based on CHRNB4 (Hsa)
- GstT4 (Glutathione S transferase T4): implicated via orthology, IEA based on GSTT1 (Hsa)
- D (Dichaete): implicated via orthology, IEA based on SOX2 (Hsa)
- GstT3 (Glutathione S transferase T3): implicated via orthology, IEA based on GSTT1 (Hsa)
- GstT2 (Glutathione S transferase T2): implicated via orthology, IEA based on GSTT1 (Hsa)
- phtm (phantom): implicated via orthology, IEA based on CYP2E1 (Hsa)

Further genes annotated to more specific terms (93):
Abl Arpc1 Axn B-H1 B-H2 Bap170 btl Caf1-105 Calr CD98hc CenG1A CG30016 CG4332 CG7560 CG9010 CycD Cyp12a4 Cyp12a5 Cyp12b2 Cyp12c1 Cyp12d1-d Cyp12d1-p Cyp12e1 Cyp301a1 Cyp49a1
Daxx Ddr Det Diap1 Diap2 Dif dl E(spl)m3-HLH E(z) Eaat1 Egfr FANCI Fancl Fancm Gapdh1 Gapdh2 gb gskt His2A:CG31618 His2A:CG33808 His2A:CG33814 His2A:CG33817 His2A:CG33820 His2A:CG33823 His2A:CG33826
His2A:CG33829 His2A:CG33832 His2A:CG33835 His2A:CG33838 His2A:CG33841 His2A:CG33844 His2A:CG33847 His2A:CG33850 His2A:CG33853 His2A:CG33856 His2A:CG33859 His2A:CG33862 His2A:CG33865 hop htl hyx JhI-21 Jra kay kug MCPH1 Mkk4 mnd mute p120ctn
p53 Prx1 Prx2 Psi Pten Pvr sgg Skp2 sl smal Spn28Dc tefu Tet trr Uch Vha44 vtd Zir

Disease: oral cavity cancer
A gastrointestinal system cancer that is located in the oral cavity.
Identifier: DOID:8618
Synonyms: malignant neoplasm of floor of mouth
Parent terms: is a gastrointestinal system cancer; is a Mouth Neoplasms
Child terms with annotated genes: oral squamous cell carcinoma (86); tongue cancer (19); salivary gland cancer (3)
